# Preb1, Blood

Organism: Homo sapiens
Source: singleCellBase
Tissue: Blood

Markers, PMID 31270458 (2):
IRF8, IRF7

Papers: Somatic mutations and cell identity linked by Genotyping of Transcriptomes
